Organism: Homo sapiens
Source: Enrichr library Rare Diseases AutoRIF Gene Lists
Set type: genes associated with a disease
Resource: https://amp.pharm.mssm.edu/geneshot/

Genes (53):
- AGA (aspartylglucosaminidase)
- ALK (ALK receptor tyrosine kinase)
- ANO1 (anoctamin 1)
- ATF1 (activating transcription factor 1)
- BRD4 (bromodomain containing 4)
- CD24 (CD24 molecule)
- CDH1 (cadherin 1)
- CDX2 (caudal type homeobox 2)
- CEACAM5 (CEA cell adhesion molecule 5)
- CHIA (chitinase acidic)
- CKAP4 (cytoskeleton associated protein 4)
- CRTC3 (CREB regulated transcription coactivator 3)
- EGFR (epidermal growth factor receptor)
- EML4 (EMAP like 4)
- ERBB2 (erb-b2 receptor tyrosine kinase 2)
- ERG (ETS transcription factor ERG)
- ETV6 (ETS variant transcription factor 6)
- EWSR1 (EWS RNA binding protein 1)
- F3 (coagulation factor III, tissue factor)
- GAN (gigaxonin)
- GATA3 (GATA binding protein 3)
- IDH2 (isocitrate dehydrogenase (NADP(+)) 2)
- IGF1 (insulin like growth factor 1)
- IGF1R (insulin like growth factor 1 receptor)
- INSR (insulin receptor)
- IRS1 (insulin receptor substrate 1)
- KIT (KIT proto-oncogene, receptor tyrosine kinase)
- KRT5 (keratin 5)
- MAML2 (mastermind like transcriptional coactivator 2)
- MDM2 (MDM2 proto-oncogene)
- MKI67 (marker of proliferation Ki-67)
- MUC1 (mucin 1, cell surface associated)
- MUC2 (mucin 2, oligomeric mucus/gel-forming)
- MUC4 (mucin 4, cell surface associated)
- MUC6 (mucin 6, oligomeric mucus/gel-forming (gene/pseudogene))
- MYB (MYB proto-oncogene, transcription factor)
- NFIB (nuclear factor I B)
- NODAL (nodal growth differentiation factor)
- NTRK1 (neurotrophic receptor tyrosine kinase 1)
- NTRK2 (neurotrophic receptor tyrosine kinase 2)
- NTRK3 (neurotrophic receptor tyrosine kinase 3)
- PAX8 (paired box 8)
- PLAG1 (PLAG1 zinc finger)
- POLE (DNA polymerase epsilon, catalytic subunit)
- RET (ret proto-oncogene)
- SLN (sarcolipin)
- STAT1 (signal transducer and activator of transcription 1)
- STAT5A (signal transducer and activator of transcription 5A)
- TMPRSS2 (transmembrane serine protease 2)
- TP63 (tumor protein p63)
- TPM3 (tropomyosin 3)
- TRIO (trio Rho guanine nucleotide exchange factor)
- TTF1 (transcription termination factor 1)

Gene list: Secretory breast carcinoma
